Gene set: Chondrosarcoma
Species: Homo sapiens
Database: Enrichr library Rare Diseases AutoRIF ARCHS4 Predictions
Set type: genes associated with a disease
Resource: https://amp.pharm.mssm.edu/geneshot/

Genes (200):
ABCC1, ABL1, ACTN1, ACTN4, ADAM9, ADGRA2, AKT1, AKT1S1, ANKRD52, ANO6, ANXA5, ANXA6, APH1A, ARHGAP31, ARHGEF11, ARHGEF2, ATRN, BAX, C1R, C1S, CALR, CAPNS1, CAPZB, CARM1, CD276,
CD81, CDC42BPB, CDC42EP1, CHMP4B, CHPF, CHPF2, CKAP4, CLIC4, CLPTM1, CMTR1, CNOT12, COL16A1, COL6A1, COL6A2, COPG1, CRTAP, CTDSP2, CTNNA1, CYFIP1, DAPK3, DRAM1, DVL3, EFEMP2, EHD1, EHD2,
EIF4G1, EMILIN1, ENG, ERF, EVC, FAM20C, FKBP10, FLII, FLNA, FN1, FNDC3B, FSTL1, FURIN, GAA, GALNT2, GANAB, GPR107, GRINA, GRN, HDLBP, HEG1, HTRA1, ICAM1, IER3, INF2,
INPPL1, ISY1-RAB43, ITGB1, ITGB5, KDM5C, KIRREL1, LAMB1, LAMB2, LAMC1, LAMP1, LASP1, LMNA, LOXL2, LRP1, LRP10, LRRC59, LTBP2, MAPKAPK2, MGAT1, MGAT4B, MMP14, MOGS, MRC2, MXRA8, MYH9,
MYO1C, MYO1E, MYO9B, MYOF, NACC1, NAGLU, NCOR2, NDST1, NECTIN2, NFE2L1, NFKB2, NIBAN2, NID1, NOMO1, NOP9, NOTCH2, NUCB1, OGFR, OS9, OSMR, P4HB, PALM2AKAP2, PDCD1LG2, PDIA3, PDIA4,
PFKFB3, PHRF1, PKM, PLEKHM2, PLOD1, PLOD3, PLXNB2, PLXND1, POFUT2, PPARD, PRKCSH, PTBP1, PTK7, PXDC1, RAB35, RAB5C, RCN3, RRBP1, SBNO2, SCAF1, SCARF2, SDF4, SEC61A1, SELENON, SEPTIN9,
SERPINH1, SH3PXD2A, SH3PXD2B, SHC1, SLC12A4, SLC39A14, SLC39A7, SLC4A2, SMG5, SNX33, SNX9, SPHK1, SPSB1, SQSTM1, SRC, SUPT6H, SURF4, SYDE1, SZRD1, TAOK2, TBC1D2B, TFE3, TGOLN2, TICAM1, TIMP2,
TJP2, TLN1, TM9SF4, TMBIM1, TMED9, TMEM214, TMEM63B, TNIP1, TNS3, TPD52L2, TPM4, TRAM2, TRIM25, TRIP10, TSPAN4, TTYH3, UBE2Z, UPF1, VASN, VIM, WDR1, YKT6, ZC3H12A, ZC3H7B, ZDHHC5
